Gene list: axon development (GO:0061564)
Species: Drosophila melanogaster
Database: FlyEnrichr library GO Biological Process GeneRIF Predicted zscore
Set type: genes predicted for the term from their co-expression with genes already linked to it

Genes (44):
jumu klar ed DCP2 heph dlp ds sinu shg Chro Inx2 Tollo Wnt5 ci Lam wg XNP PlexA Ino80 jing ihog Fas3 pzg ft psq
PlexB N 18w CtBP trn DIP2 enok disp Nrx-IV Psi pod1 Nipped-A fj robo2 pon kug ec Src42A bowl
